# pericardial edema

Organism: Mus musculus (genes given as human orthologs)
Source: Harmonizome dataset MPO Gene-Phenotype Associations
Set type: phenotype
Association: gene-phenotype associations from phenotyping studies of knockout mice
Measurement: association by various assays depending on phenotype

accumulation of watery fluid in the pericardial sac of the heart (Mammalian Phenotype Ontology, MP_0001787)

Genes (71):
ABI1, ADGRG6, AGO2, AIP, C2CD3, CCM2, CDH2, CFL1, CFLAR, CSNK2A1, CXADR, DISP1, DLL4, DNMT3L, DYNC2LI1, ENG, EPO, EPOR, FBXL5, FBXW7, FLRT2, FLT4, FOXH1, FUZ, GRK2,
HAS2, HHEX, HIRA, IFT57, INTU, ITGAV, KDM6A, KIAA0586, KIF3A, KRAS, MAP3K7, MAPK7, MIB1, MRTFA, MRTFB, MYL7, NACA, NKX2-5, NODAL, NOTCH2, NPRL3, NUMB, NUP133, PDGFRA, PKP2,
POR, RAD51D, RASIP1, RB1, REV3L, RNF7, S1PR1, SHOX2, SMO, SOX7, TAL1, TBX2, TBX3, TBX4, TCEA1, TDG, TTN, UBE4B, WNK1, ZFPM1, ZFPM2

Link: http://www.informatics.jax.org/searches/Phat.cgi?id=MP:0001787
